# GO0005765 lysosomal membrane

Organism: Homo sapiens
Source: miEAA, miRWalk GO mature

microRNAs (102):
hsa-let-7a-5p, hsa-let-7b-5p, hsa-let-7c-5p, hsa-let-7d-5p, hsa-miR-1-3p, hsa-miR-100-5p, hsa-miR-101-3p, hsa-miR-103a-3p, hsa-miR-106b-5p, hsa-miR-107, hsa-miR-10a-5p, hsa-miR-10b-5p, hsa-miR-122-5p, hsa-miR-1226-3p, hsa-miR-1227-3p, hsa-miR-1229-3p, hsa-miR-124-3p, hsa-miR-1258, hsa-mir-1258, hsa-miR-125a-5p, hsa-miR-125b-5p, hsa-miR-1271-5p, hsa-miR-128-3p, hsa-miR-130b-3p, hsa-miR-132-3p,
hsa-miR-140-5p, hsa-miR-145-5p, hsa-miR-146a-5p, hsa-miR-148b-3p, hsa-miR-149-5p, hsa-miR-151a-5p, hsa-miR-155-5p, hsa-miR-15b-5p, hsa-miR-16-5p, hsa-miR-17-5p, hsa-miR-181a-5p, hsa-miR-183-5p, hsa-miR-186-5p, hsa-miR-18a-3p, hsa-miR-18a-5p, hsa-miR-191-5p, hsa-miR-192-5p, hsa-miR-193b-3p, hsa-miR-19a-3p, hsa-miR-19b-3p, hsa-miR-200c-3p, hsa-miR-204-5p, hsa-miR-20a-5p, hsa-miR-21-5p, hsa-miR-210-3p,
hsa-miR-2116-3p, hsa-miR-215-5p, hsa-miR-218-5p, hsa-miR-222-3p, hsa-miR-224-5p, hsa-miR-23a-3p, hsa-miR-23b-3p, hsa-miR-24-3p, hsa-miR-26a-5p, hsa-miR-26b-5p, hsa-miR-27a-3p, hsa-miR-30a-5p, hsa-miR-30b-5p, hsa-miR-320a-3p, hsa-miR-324-3p, hsa-miR-324-5p, hsa-miR-326, hsa-miR-331-3p, hsa-miR-335-5p, hsa-miR-339-5p, hsa-miR-33a-5p, hsa-miR-340-5p, hsa-miR-34a-5p, hsa-miR-365a-3p, hsa-miR-373-3p,
hsa-miR-374b-5p, hsa-miR-375-3p, hsa-miR-378a-3p, hsa-miR-378a-5p, hsa-miR-3943, hsa-miR-421, hsa-miR-423-3p, hsa-miR-423-5p, hsa-miR-425-5p, hsa-miR-455-3p, hsa-miR-455-5p, hsa-miR-484, hsa-miR-500a-5p, hsa-miR-562, hsa-miR-615-3p, hsa-miR-652-3p, hsa-miR-657, hsa-miR-7-5p, hsa-miR-769-3p, hsa-miR-877-3p, hsa-miR-877-5p, hsa-miR-9-5p, hsa-miR-92a-3p, hsa-miR-92b-3p, hsa-miR-93-5p,
hsa-miR-98-5p, hsa-miR-99b-5p
